# DLX4 (distal-less homeobox 4)

Organism: Homo sapiens
Source: ChEA3 tissue library, other lower GI
Content: genes co-expressed with the factor in samples of this tissue

Co-expressed genes (300):
ACTN4, SBK2, FOXR2, LRRN4, SPOCK2, AC254944.1, TRIM49C, CTC-432M15.3, SSX2, KRT75, OR2T3, SOSTDC1, RP11-548K12.4, HOXC13, CLDN16, MAGEC1, IGFL1, CRIPTOP7, MAGEC2, TRIM49, LEUTX, GJA8, FLG, TRIM53AP, PRAMEF2,
UPK3B, IGFL1P1, CTD-2127O16.2, TRIM53CP, AC009237.17, AC009238.7, RP11-554D14.4, SSX1, TRIM43, TRBV7-4, RP11-529A4.4, RP11-432M8.17, SUMO2P1, LONRF2P1, CDH6, TRIM49D1, TRIM53BP, RP11-432M8.11, MRPL45P1, MAGEA11, PRAMEF34P, RP11-688H10.1, RP11-807H22.6, CT47A7, WFDC9,
RP1-253B10.1, MAGEA12, MRGPRX1, TRBV5-4, KRT6A, CTC-459F4.7, SLC7A5, MBD3L2, RP4-789D17.4, MARK2P5, MYL7, TRBV5-7, AC093698.4, ABLIM1, GAL3ST3, AC009237.16, PRAMEF27, PRAMEF5, EYA4, TRIM51BP, TAF9P3, TRBV5-8, RP11-415I12.2, WNT10A, PDSS1P2,
OR13K1P, AC002075.3, RP11-366M4.19, AC005758.1, PRDM13, RP11-554D14.3, FKBP1AP2, CLDN1, RP11-322L17.1, KRT80, AMBN, SOD2P1, RP11-811I15.1, HMGN1P17, RP11-134E15.1, H2AC9P, PRAMEF12, KLK5, MRPL49P2, SLC6A15, BCRP9, DHFRP1, RP11-321E2.8, AP000705.6, CARS1P2,
GPR45, OR2T2, H2BW1, RP4-775C13.3, GTF3AP2, TRBV7-7, YBX1, AC090774.2, UBTFL3, AC009238.8, ALPK2, RP11-447G11.1, GRIN2B, RNASEH1P2, PRAMEF8, OR5AW1P, GYG1P2, RP11-432M8.9, FSCB, MTND2P23, CDH2, RP11-698E18.1, OR2W3, RP1-179P9.3, OVOL3,
RP11-548B3.3, ZIC2, RP11-252I13.1, OR2T11, SELENOV, KRTAP19-7, PRPF19P1, RARRES2P8, RP11-478L17.1, SSU72L1, SSU72L6, RP11-25D10.2, RP11-321E2.13, RP11-466C23.5, RPL31P61, FAT2, OR7E19P, SSU72L4, TARDBPP1, MBD3L3, RP11-432M8.8, SLC48A1, CTB-161J7.2, RP11-746M1.2, AC104389.32,
COL11A1, TENT5D, POM121L2, TRBV17, CES5AP1, MAGEA3, CTC-534B23.1, EPCIP, RP11-69L16.6, SNRPD2P2, SYS1-DBNDD2, CALHM4, APLP1, ZIC4, PDCL2, ABCA4, TBX20, WFDC10A, RGS7, CPA4, SLC38A8, TRBV12-2, YWHAEP1, SSX2B, ZIC5,
RPSAP44, EPHA7, VIT, TRIM48, ZIC1, TEX36, GNG5B, SAMD4B, OR51M1, OR1F1, CPNE4, RP11-560I19.2, TRBV12-5, RP11-188I24.1, RP11-419C19.1, EMX1, RDH8, RP11-123C21.1, AJUBA, RP5-1158E12.2, OR2T34, RP11-547M24.1, PLK2, RP11-1113L8.6, SCAF4,
ATP6V1E1P1, UCHL1, OR2G6, PCDHGC4, AC079741.2, RP11-480D4.4, LGALS14, WFDC13, ANKRD1, GRID2, HIGD1AP15, RP11-286B5.1, RP11-554D14.5, RP11-167P23.4, CCNI, CTD-2535P7.2, PRAMEF4, RP11-1079J22.1, RP11-1324A7.2, RP11-476J6.1, RP11-702C7.2, AKT2, RP11-548K12.10, RP11-12D5.3, RP11-9G10.1,
RP4-663N10.2, AC004006.2, NKX2-4, RP11-735A19.2, FGF18, RP11-536C10.26, MBD3L4, CDK15, NDUFB4P9, AKAP8P1, AL034550.1, TRIM43B, PODXL, ZNF619P1, RP11-927P21.6, PPP4R3C, PRAMEF7, OR51B8P, PSMC1P1, RP11-50D9.4, RP11-680E19.2, RASSF8, PRAMEF20, BP-2171C21.5, ANKH,
RP11-520B13.8, TRBV12-1, ZFP64P1, CSNK2A2, SERPINB12, PCDHAC2, OR11N1P, AC006262.11, AC000362.1, RPE65, RP11-321E2.10, RP5-862P8.3, AC021876.4, CAPNS1, ST13P14, HMGN3P1, SCGB1C2, LGR6, OR10A3, RP11-287D1.3, ALX4, CRLS1, RP11-344E13.1, OR2T32P, TRBV7-8,
GNGT1, PRAMEF14, HMGA1P7, AC009517.2, CSE1L, AMOTL2, SIGLEC30P, KCNB2, CTB-102L5.4, TRBV7-5, LSM12P1, PCDHA12, OTX1, DSC1, CTD-2515C13.1, PIGCP2, LRRK1, ISL1, MAP1B, RP11-351I24.3, ASNS, H3P26, MAGEA6, LL0XNC01-138C3.2, NOX3
